Organism: Homo sapiens
Source: Enrichr library Rummagene kinases
Set type: gene sets mined from supplementary tables of open-access papers
Resource: https://rummagene.com/

Genes (43):
- IMPG2 (interphotoreceptor matrix proteoglycan 2)
- NXNL1 (nucleoredoxin like 1)
- PDC (phosducin)
- GUCA1A (guanylate cyclase activator 1A)
- GUCA1ANB-GUCA1A (GUCA1ANB-GUCA1A readthrough)
- PDE6G (phosphodiesterase 6G)
- GNGT1 (G protein subunit gamma transducin 1)
- RCVRN (recoverin)
- PDE6C (phosphodiesterase 6C)
- AIPL1 (AIP like 1 HSP90 co-chaperone)
- HNF1A (HNF1 homeobox A)
- GPR52 (G protein-coupled receptor 52)
- LRIT1 (leucine rich repeat, Ig-like and transmembrane domains 1)
- MPP4 (MAGUK p55 scaffold protein 4)
- GUCY2D (guanylate cyclase 2D, retinal)
- OPN1SW (opsin 1, short wave sensitive)
- SLC1A7 (solute carrier family 1 member 7)
- RDH8 (retinol dehydrogenase 8)
- PDE6A (phosphodiesterase 6A)
- GRK1 (G protein-coupled receptor kinase 1)
- CABP4 (calcium binding protein 4)
- GNAT2 (G protein subunit alpha transducin 2)
- IMPG1 (interphotoreceptor matrix proteoglycan 1)
- MYO3B (myosin IIIB)
- PDE6B (phosphodiesterase 6B)
- CNGB1 (cyclic nucleotide gated channel subunit beta 1)
- RD3 (RD3 regulator of GUCY2D)
- RDH12 (retinol dehydrogenase 12)
- SAG (S-antigen visual arrestin)
- GUCA1B (guanylate cyclase activator 1B)
- RRH (retinal pigment epithelium-derived rhodopsin homolog)
- RHO (rhodopsin)
- CETN1 (centrin 1)
- CPLX4 (complexin 4)
- GNAT1 (G protein subunit alpha transducin 1)
- CPLX3 (complexin 3)
- CNGB3 (cyclic nucleotide gated channel subunit beta 3)
- SPTBN2 (spectrin beta, non-erythrocytic 2)
- RGR (retinal G protein coupled receptor)
- USH2A (usherin)
- PDE6H (phosphodiesterase 6H)
- PRPH2 (peripherin 2)
- CNGA1 (cyclic nucleotide gated channel subunit alpha 1)

Set: PMC8961674-Table7.XLSX-photoreceptor genes-Gene HS MAP3K14
Study: PMC8961674
